microRNA set: TRUB1
Species: Homo sapiens
Database: miEAA, miRTarBase mature

microRNAs (43):
hsa-miR-4775, hsa-miR-4647, hsa-miR-548ae-3p, hsa-miR-17-5p, hsa-miR-548aj-3p, hsa-miR-15a-3p, hsa-miR-455-5p, hsa-miR-4738-3p, hsa-miR-6809-3p, hsa-miR-5700, hsa-miR-323a-3p, hsa-miR-5582-3p, hsa-miR-548j-3p, hsa-miR-4446-5p, hsa-miR-153-3p, hsa-miR-590-3p, hsa-miR-510-3p, hsa-miR-548am-3p, hsa-miR-548g-3p, hsa-miR-548x-3p, hsa-miR-132-3p, hsa-miR-4753-5p, hsa-miR-4768-5p, hsa-miR-379-5p, hsa-miR-194-5p,
hsa-miR-374a-5p, hsa-miR-6845-3p, hsa-miR-202-5p, hsa-miR-6833-3p, hsa-miR-6873-3p, hsa-miR-3529-5p, hsa-miR-4662b, hsa-miR-4426, hsa-miR-4650-3p, hsa-miR-4451, hsa-miR-548aq-3p, hsa-miR-3922-5p, hsa-miR-4729, hsa-miR-2115-3p, hsa-miR-548ah-3p, hsa-miR-8067, hsa-miR-374b-5p, hsa-miR-212-3p
